# mid diencephalic organizer

Organism: Danio rerio
Source: ZFIN single-gene phenotypes, by affected structure or process
Aspect: zebrafish anatomy

Portion of tissue composed of the signal-generating cells within the zona limitans intrathalamica.

Genes whose perturbation gives this phenotype (1):
- axin1 (axin 1): (increased thickness) axin1<tm213/tm213> ZDB-PUB-120409-8; (cellular quality) axin1<tm213/tm213> ZDB-PUB-120409-8

Identifier: ZFA:0005757
Synonyms: MDO; mid-diencephalic organizer
Parent terms: is a anatomical entity; is a portion of tissue; part of zona limitans intrathalamica
